Gene set: SAPHO syndrome
Species: Homo sapiens
Database: Enrichr library Rare Diseases AutoRIF ARCHS4 Predictions
Set type: genes associated with a disease
Resource: https://amp.pharm.mssm.edu/geneshot/

Genes (200):
ABCA7, ABTB1, ACSL1, ADA2, ADAM8, ADCY7, ADGRE2, ADGRE5, AKNA, ALOX5, AMPD3, AOAH, AP5B1, APOBR, AQP9, ARAP1, ARHGAP25, ARHGAP27, ARHGAP30, ARHGAP4, ARHGAP45, ARHGEF1, ARRB2, ATG16L2, BCL3,
BCL6, C5AR1, CCR1, CCR5, CD14, CD300LB, CD4, CD53, CDC42SE1, CEACAM3, CEBPB, CFP, CHST15, CLEC4E, CLEC7A, CORO1A, CSF2RB, CTDSP1, CTSS, CTSZ, CXCR1, CYBA, CYBB, CYTH1, CYTH4,
DHX58, DOCK2, DOK3, DPEP2, EFHD2, EHBP1L1, EHD1, ELF4, ELL, EMILIN2, EVI2B, FCGRT, FGR, FMNL1, FPR1, FPR2, GBP2, GLT1D1, GMIP, GNAI2, GPSM3, GRK2, GRN, HCK, HCLS1,
HELZ2, HK3, HLA-A, HLA-B, HLA-E, HRH2, IFNGR2, IL10RA, IL17RA, IL6R, IRF1, ITGAM, ITGAX, KCNQ1, KLF13, LAPTM5, LCP1, LCP2, LGALS9, LILRA1, LILRA5, LILRA6, LILRB1, LILRB2, LILRB3,
LITAF, LRRC25, LSP1, LYN, MAN2B1, MGAT1, MPEG1, MX2, MYD88, MYO1F, MYO1G, MYO9B, NADK, NBEAL2, NCF1, NCF1B, NCF1C, NCF2, NCF4, NFAM1, NFKB2, NINJ1, NLRC5, NOD2, NPL,
OGFR, OSCAR, P2RY13, PARP10, PIK3AP1, PIK3CD, PIK3R5, PILRA, PLBD1, PLCB2, PLEKHO1, PLEKHO2, PPM1M, PPP1R18, PRKCD, PTAFR, PTPN6, RASSF5, RELB, RELT, RHOG, RIN3, RNF149, RNF19B, RPS6KA1,
RXRA, SBNO2, SECTM1, SELPLG, SH3BP1, SIGLEC1, SIGLEC14, SIGLEC5, SIGLEC9, SIRPA, SIRPB1, SIRPB2, SLC11A1, SLC15A3, SLC43A2, SMAP2, SPI1, SQOR, STAT6, STK40, STX11, STXBP2, SUN2, TAP1, TBXAS1,
TCIRG1, TGFB1, THEMIS2, TLR2, TLR4, TLR8, TMEM127, TNFAIP2, TNFRSF10C, TNFRSF14, TNFRSF1B, TNIP1, TOM1, TRIM25, TYK2, TYMP, TYROBP, UNC93B1, VASP, VAV1, VSIR, WAS, WIPF1, ZC3H12A, ZDHHC18
